# ACTA2

Organism: Homo sapiens
Source: Harmonizome dataset NURSA Protein-Protein Interactions
Set type: interacting protein
Association: protein-protein associations by co-occurrence of proteins in complexes recovered using IP-MS
Measurement: protein complex by immuno-precipitation followed by mass spectrometry

actin, alpha 2, smooth muscle, aorta. The protein encoded by this gene belongs to the actin family of proteins, which are highly conserved proteins that play a role in cell motility, structure and integrity. Alpha, beta and gamma actin isoforms have been identified, with alpha actins being a major constituent of the contractile apparatus, while beta and gamma actins are involved in the regulation of cell motility. This actin is an alpha actin that is found in skeletal muscle. Defects in this gene cause aortic aneurysm familial thoracic type 6. Multiple alternatively spliced variants, encoding the same protein, have been identified. [provided by RefSeq, Nov 2008] (NCBI Entrez Gene Database, 59)

Genes (5):
INF2, SRA1, ACLY, MEF2A, ANLN

Link: http://www.ncbi.nlm.nih.gov/gene/59
